tetrahydrofolate biosynthetic process
Sus scrofa, Gene Ontology annotations

The chemical reactions and pathways resulting in the formation of tetrahydrofolate, 5,6,7,8-tetrahydrofolic acid, a folate derivative bearing additional hydrogens on the pterin group.

Identifier: GO:0046654
Synonyms: tetrahydrofolate anabolism; tetrahydrofolate biosynthesis; tetrahydrofolate formation; tetrahydrofolate synthesis
Parent terms: is a folic acid-containing compound biosynthetic process; is a tetrahydrofolate metabolic process
Child terms with annotated genes: 10-formyltetrahydrofolate biosynthetic process (2); tetrahydrofolate interconversion (11)
Aspect: biological process
Evidence codes: IBA biological aspect of ancestor; IEA electronic annotation

Genes annotated directly (3):
- DHFR (dihydrofolate reductase): involved in, IEA; IBA
- GCH1 (GTP cyclohydrolase 1): involved in, IEA
- SLC46A1 (solute carrier family 46 member 1): involved in, IEA

Further genes annotated to more specific terms (10):
ALDH1L1 MTHFD1 MTHFD1L MTHFD2 MTHFD2L MTHFR MTHFS SHMT1 SHMT2 TYMS
